microRNA set: RP1-60O19.1
Species: Homo sapiens
Database: miEAA, NPInter mature

microRNAs (1):
hsa-miR-106a-3p
